TG(24:1(15Z)/22:5(4Z,7Z,10Z,13Z,16Z)/22:2(13Z,16Z))
Homo sapiens, Harmonizome dataset HMDB Metabolites of Enzymes

Link: http://www.hmdb.ca/metabolites/HMDB52275
Set type: metabolite
Association: protein-metabolite associations by manual literature curation
Measurement: association by literature curation

Genes (34):
- APOA1 (apolipoprotein A1)
- APOA4 (apolipoprotein A4)
- APOA5 (apolipoprotein A5)
- APOB (apolipoprotein B)
- APOC3 (apolipoprotein C3)
- APOE (apolipoprotein E)
- CD36 (CD36 molecule (CD36 blood group))
- CEL (carboxyl ester lipase)
- CES1 (carboxylesterase 1)
- CETP (cholesteryl ester transfer protein)
- CPT1A (carnitine palmitoyltransferase 1A)
- CPT1B (carnitine palmitoyltransferase 1B)
- CPT2 (carnitine palmitoyltransferase 2)
- DGAT1 (diacylglycerol O-acyltransferase 1)
- DGAT2 (diacylglycerol O-acyltransferase 2)
- LIPA (lipase A, lysosomal acid type)
- LIPC (lipase C, hepatic type)
- LIPE (lipase E, hormone sensitive type)
- LIPF (lipase F, gastric type)
- LIPG (lipase G, endothelial type)
- LPL (lipoprotein lipase)
- MGLL (monoglyceride lipase)
- MOGAT1 (monoacylglycerol O-acyltransferase 1)
- MOGAT2 (monoacylglycerol O-acyltransferase 2)
- MOGAT3 (monoacylglycerol O-acyltransferase 3)
- MTTP (microsomal triglyceride transfer protein)
- P4HB (prolyl 4-hydroxylase subunit beta)
- PLB1 (phospholipase B1)
- PNLIP (pancreatic lipase)
- PNLIPRP1 (pancreatic lipase related protein 1)
- PNLIPRP2 (pancreatic lipase related protein 2 (gene/pseudogene))
- PNPLA3 (patatin like domain 3, 1-acylglycerol-3-phosphate O-acyltransferase)
- PNPLA4 (patatin like domain 4, phospholipase and triacylglycerol lipase)
- SLC27A1 (solute carrier family 27 member 1)
